# Erythromelalgia

Organism: Homo sapiens
Source: Harmonizome dataset DISEASES Text-mining Gene-Disease Association Evidence Scores 2025
Set type: disease
Association: gene-disease associations from automated text-mining of biomedical literature
Measurement: association by text-mining

Genes (161):
SCN9A, SCN11A, SCN10A, SCN3A, SCN8A, SCN1A, NAV1, SCN4A, SCN2A, SCN5A, TRPV1, TRPA1, TRPV3, JAK2, KCNS1, SCN4B, CACNA1B, TRPM8, NGF, SCN7A, SCN1B, NMNAT2, P2RX3, KCNQ2, CALR,
TAC1, KCNB1, PRDM12, TRPV4, KCNA2, KCNK4, SCN2B, PEPD, EPO, KCNQ3, PIEZO2, ASIC3, KCNK18, GDNF, AVIL, KCNB2, VWF, ASXL1, SCN3B, ZNF77, CACNA1H, MPL, CACNG2, TRPV2, CACNA1A,
OPRM1, NTRK1, ABL1, KCNK2, KCND3, PABPN1L, KCND2, COMT, CACNA1S, SARM1, POU4F1, MBTPS2, UCHL1, TET2, TRPM3, KNG1, THPO, IFNA2, U2AF1, SRSF2, KCNK10, TACR1, IFNA1, ASIC2, PPBP,
ZSCAN20, PENK, BDNF, ELP1, ANK1, IFNA17, KCNA1, KRT76, IFNA14, IFNA10, IFNA16, IFNA7, IFNA21, IFNA8, IFNA6, IFNA5, IFNA13, DPYSL2, P2RX4, IFNA4, PF4, GLA, MRGPRD, CACNA1I, EXOC1L,
BCR, KCNA3, CAV2, CACNA1G, KCNT1, KCNV1, WNK1, KCNH2, KCNC1, NMNAT3, CACNA1E, ASIC1, KCNS2, OPRD1, KCNG4, CACNA1C, CNDP2, ASIC4, TAFA4, GFRA3, SH2B3, SLC17A8, TRPC5, ARTN, CACNA2D3,
THBD, SPTLC1, CACNA2D1, PIEZO1, JAK1, NGFR, NEDD4L, PRKACG, KCNMB1, ANK3, PRKACA, NTRK2, PRKACB, KCNN1, IL6, NTF3, PF4V1, KCNJ6, COL6A5, NMNAT1, DNMT3A, KCNC4, CLCN2, PLAAT5, LRTOMT,
IL1B, PNOC, P2RX7, SLC12A5, KCNJ18, CRP, TNF, KIF1A, KCNK1, NEUROG1, P2RX2
